X-linked progressive cerebellar ataxia ORPHA:1175
Homo sapiens, Enrichr library Orphanet Augmented 2021

Set type: genes associated with a disease
Resource: http://www.orphadata.org/

Genes (101):
- GC (GC vitamin D binding protein)
- FGA (fibrinogen alpha chain)
- RNF128 (ring finger protein 128)
- MOGAT2 (monoacylglycerol O-acyltransferase 2)
- CPN1 (carboxypeptidase N subunit 1)
- ABCC6P1 (ATP binding cassette subfamily C member 6 pseudogene 1)
- FABP1 (fatty acid binding protein 1)
- CYP2C18 (cytochrome P450 family 2 subfamily C member 18)
- PLA2G12B (phospholipase A2 group XIIB)
- EPS8L3 (EPS8 signaling adaptor L3)
- NR1H4 (nuclear receptor subfamily 1 group H member 4)
- AHSG (alpha 2-HS glycoprotein)
- NR0B2 (nuclear receptor subfamily 0 group B member 2)
- ABCG8 (ATP binding cassette subfamily G member 8)
- TRIM15 (tripartite motif containing 15)
- ARSL (arylsulfatase L)
- SERPINA7 (serpin family A member 7)
- DDC (dopa decarboxylase)
- TMEM82 (transmembrane protein 82)
- HABP2 (hyaluronan binding protein 2)
- APOC3 (apolipoprotein C3)
- FOLH1 (folate hydrolase 1)
- SLC17A4 (solute carrier family 17 member 4)
- ERBB3 (erb-b2 receptor tyrosine kinase 3)
- GJB1 (gap junction protein beta 1)
- GPX2 (glutathione peroxidase 2)
- POU2AF3 (POU class 2 homeobox associating factor 3)
- APOB (apolipoprotein B)
- HNF1A (HNF1 homeobox A)
- AZGP1 (alpha-2-glycoprotein 1, zinc-binding)
- A1CF (APOBEC1 complementation factor)
- LRRC31 (leucine rich repeat containing 31)
- RNF186 (ring finger protein 186)
- SLC2A2 (solute carrier family 2 member 2)
- SGK2 (serum/glucocorticoid regulated kinase 2)
- HMGCS2 (3-hydroxy-3-methylglutaryl-CoA synthase 2)
- HNF4G (hepatocyte nuclear factor 4 gamma)
- SERPINA5 (serpin family A member 5)
- SLC51B (SLC51 subunit beta)
- UNC93A (unc-93 homolog A)
- TOX3 (TOX high mobility group box family member 3)
- OTC (ornithine transcarbamylase)
- PRAP1 (proline rich acidic protein 1)
- CYP2J2 (cytochrome P450 family 2 subfamily J member 2)
- MAT1A (methionine adenosyltransferase 1A)
- MUC13 (mucin 13, cell surface associated)
- SOWAHB (sosondowah ankyrin repeat domain family member B)
- SLC13A2 (solute carrier family 13 member 2)
- AGT (angiotensinogen)
- IHH (Indian hedgehog signaling molecule)
- FOLH1B (folate hydrolase 1B (pseudogene))
- MTND4P20 (MT-ND4 pseudogene 20)
- CHDH (choline dehydrogenase)
- MYH14 (myosin heavy chain 14)
- GSTA1 (glutathione S-transferase alpha 1)
- SLC44A3 (solute carrier family 44 member 3)
- GOLT1A (golgi transport 1A)
- CCL15 (C-C motif chemokine ligand 15)
- RAB17 (RAB17, member RAS oncogene family)
- UGT2B10 (UDP glucuronosyltransferase family 2 member B10)
- SOWAHA (sosondowah ankyrin repeat domain family member A)
- FGB (fibrinogen beta chain)
- C3orf85 (chromosome 3 open reading frame 85)
- C2orf72 (chromosome 2 open reading frame 72)
- UGT2A3 (UDP glucuronosyltransferase family 2 member A3)
- HPN (hepsin)
- CLDN2 (claudin 2)
- ALB (albumin)
- ADH1C (alcohol dehydrogenase 1C (class I), gamma polypeptide)
- SERPINA6 (serpin family A member 6)
- SELENOP (selenoprotein P)
- TM4SF5 (transmembrane 4 L six family member 5)
- TMPRSS2 (transmembrane serine protease 2)
- UGT2B7 (UDP glucuronosyltransferase family 2 member B7)
- HGD (homogentisate 1,2-dioxygenase)
- CLRN3 (clarin 3)
- SERPINA3 (serpin family A member 3)
- GSTA2 (glutathione S-transferase alpha 2)
- SLC39A5 (solute carrier family 39 member 5)
- TTR (transthyretin)
- MAOB (monoamine oxidase B)
- RBP4 (retinol binding protein 4)
- USH1C (USH1 protein network component harmonin)
- F11 (coagulation factor XI)
- KIF12 (kinesin family member 12)
- APOA4 (apolipoprotein A4)
- PCK1 (phosphoenolpyruvate carboxykinase 1)
- AMBP (alpha-1-microglobulin/bikunin precursor)
- HNF4A (hepatocyte nuclear factor 4 alpha)
- APOH (apolipoprotein H)
- PAH (phenylalanine hydroxylase)
- FGL1 (fibrinogen like 1)
- SERPINA4 (serpin family A member 4)
- TSPAN8 (tetraspanin 8)
- TM4SF4 (transmembrane 4 L six family member 4)
- C8A (complement C8 alpha chain)
- NAT8 (N-acetyltransferase 8 (putative))
- ALDOB (aldolase, fructose-bisphosphate B)
- SMLR1 (small leucine rich protein 1)
- ADH6 (alcohol dehydrogenase 6 (class V))
- PRODH2 (proline dehydrogenase 2)
